MAPK3 (mitogen-activated protein kinase 3)
Homo sapiens, KEA3, PIPs library

Content: binding partners predicted by PIPs

Interacting proteins (404):
FBXO4 AXIN1 RPS6KA3 SCNN1B RSU1 AGTR1 FGFR4 TERF2IP GRIN1 PRLR ZFPM1 PRKCZ GTF2F2 CCNE1 PLEKHA5 DDX51 TBCE CCNY PRKACA RBL1 SMAD2 IL6ST CTLA4 MDM4 ETV1
CREBBP SP1 ESRRA WASL NASP MYBBP1A CDK2 RELA NFE2L2 DUSP10 STAT4 KRT1 JAK1 HSF2 DUSP4 RPS6KA2 INSL3 GNA13 NR3C1 IRS1 SF3B1 PIK3CG IL2RB DCC SRC
SPTBN1 CSK RXRA PDGFRA SGK2 MCM4 SMAD3 VDR TEK ITGB2 RB1 EVL PPP1R12C CREB1 PHF8 ZEB1 NELFE CEBPA STAT3 NPPC IDH2 EP300 TYK2 NCOA3 PRKCI
ID2 TBXA2R SWAP70 FOS EPOR PTPRF DDIT3 RAC2 PLCB3 NR1D2 DOCK2 GSK3A NCK2 UBE4A PPP2CB PTPN1 GTF3C1 LYN HMGA1 JUN PTPRS PSMB7 PEBP1 MKI67 DUSP21
PBK GRK1 SMARCA5 SHC3 HSPA8 IL12B ATF3 GATA5 COPE UBTF CRKL DUSP8 PIK3R2 GRB10 DYRK1B NPR3 ESR1 NRAS PRKG1 SETD3 WDR72 PTPN11 STIP1 JDP2 SSH2
SH2B3 KAT2B GHR MAPK12 RASA4 EMD GTF2B CILK1 LCP2 DMXL2 TDG CDC25A ATF1 SRSF4 MAPK1 PLK1 MEF2A STAT6 CASP1 AIP PSD FARSA MEF2C PRKCA DOK5
RPA2 ZAP70 PRKCH SPI1 ACVR1B RGS18 DUSP1 AR HNRNPM EIF2AK2 UBAP2 PRKCG SGK1 PRKAA1 ZBTB16 FRS3 DUSP14 YWHAB VCPIP1 INSR JAK2 STAT5B USP10 BCL2 DUSP18
PSMA3 HMGN1 RARS1 STOML2 CAMK4 YWHAE PARD6A CNTN2 BRCA2 NCF4 NEK3 DDX21 FXR2 BATF FOSL1 NPR2 ASGR2 STAT5A SF1 PPP2CA XRCC6 RBM6 APPL2 PHF3 SCNN1A
RBL2 MAFB BRCA1 SVIL ETS1 RAP1A CSNK2A1 HSP90AA1 HSP90AB1 ZFP91 EIF4G1 PDPK1 LDLRAP1 CFLAR RANBP2 GIT2 KIF1C BCL2L1 CNN2 STAT1 ROBO1 CTNNB1 SLC2A2 NDEL1 RASGRF1
SMARCA4 BMX EGR1 SH3BP5 NOP2 SLC4A7 CDK4 SOX8 MAFG CCR5 LTA4H HIF1A CASP9 HNRNPK INF2 DIAPH1 RNPS1 HSF1 FYN EIF4G3 PRKCE MOS NHERF2 FOXO3 MAPK7
COPA HLA-C ARAF TGFBR1 ARRB2 SNW1 LEF1 RXRB GNB2 MAP2K2 FOSL2 KRT18 HDAC3 PKN2 CD3D NFATC3 GATA3 MAPK9 CDC23 MCM3 SREBF2 SHC1 KDM5C FGF10 CBX3
MAF DUSP7 CD247 PTMA HNRNPF MAP2K1 MDGA1 PLCG2 GMFB ATAD2 CD44 ABCF1 BTK H1-4 PTGIR DAB1 USP47 PWP1 CEBPB MTMR3 RREB1 CCNI PRKDC EGFR CASKIN2
EPRS1 REST PDGFRB MAPK8 SHC2 BRAF PKP4 SCNN1D IRF3 RBM3 HDAC1 NUP153 ASB6 LRWD1 RUNX1 DUSP6 ZNF267 HMGN2 RAD50 YWHAH YWHAZ HGS ERBB4 ARHGEF6 ARHGAP12
VAV1 YWHAG CBL SMAD4 MYL9 CIITA CDK5 MKNK1 ACAP2 GRM3 MAP3K5 ZNF768 NACA SYK ETS2 SSH1 STK10 PTPN2 ZBTB7A TCF20 GABRR1 EZR RCC1 EIF4G2 RASGRF2
JUNB LCK SNRPD1 CASR BAD OSR1 PPARGC1A BLM RAF1 PTK7 DPF2 MAPKAPK5 LMO7 SRA1 AKT1 SPTA1 ARHGAP35 SYMPK MAPK10 DPP8 CTR9 RPS6KA5 PRKD1 TP53 DUSP16
KIT ARHGEF1 DUSP3 NR1D1 NIPBL NIBAN2 DUSP19 PTPRZ1 SNRK DUSP9 SQSTM1 COPS3 CNKSR2 NR4A2 CAMK2A NUP214 NR5A1 RIPK1 STK3 ATR NFYA TP73 DUSP2 LIMK1 IQSEC1
RGS2 GRK5 ACAP3 RAN
